Organism: Homo sapiens
Source: Harmonizome dataset DISEASES Text-mining Gene-Disease Association Evidence Scores 2025
Set type: disease
Association: gene-disease associations from automated text-mining of biomedical literature
Measurement: association by text-mining

Genes (2245):
FGFR2, IDH1, AFP, KRT19, TP53, AKT1, CD274, KRAS, PIK3CA, CEACAM5, CTNNB1, EGFR, KRT7, PIK3CG, PIK3CB, PIK3CD, IDH2, ERBB2, CD8A, MTOR, MYC, TGFB1, STAT3, CDH1, BRAF,
ALB, PTEN, ARID1A, PPFIBP2, FGFR1, EPCAM, GPC3, CTLA4, CCND1, CD4, GPT, PDCD1, GAPDH, SMAD4, IL6, BCL2, CDKN2A, TCFL5, KRT20, CDH2, SNAI1, HIF1A, BICC1, PROM1, FGFR3,
CCK, MUC1, EGF, CASP3, MMP9, ACTB, PBRM1, CD44, ZEB1, EZH2, IFNG, MET, MCL1, TNF, ANXA5, MMP2, YAP1, KDR, ROS1, MAPK3, SRC, HAVCR2, ABCB4, FGFR4, MUC5AC,
ERBIN, PARP1, PXDN, LAG3, PXDNL, BAX, KIT, NOTCH1, CDX2, SNAI2, BRCA1, HGF, TACC3, ALK, CDK4, TERT, JUN, NRAS, BAP1, F2, ESR1, DNMT1, FBXW7, BIRC5, CXCR4,
PCNA, SOX2, RET, IL10, FOXP3, GSK3B, BCL2L1, TIGIT, NTRK1, HNF4A, METTL3, FN1, MDM2, SOX9, METTL1, PKM, NFKB1, PDGFRB, NCAM1, NR1H4, PDCD1LG2, CXCL8, ATM, FOXM1, CXCL12,
PTGS2, CCNB1, FGF10, MUC6, PIK3C3, IL2, MUC2, FGF3, CDK1, IL1B, CDK2, CDK6, NANOG, FGF4, MLH1, ERBB3, CD34, ARG1, CCL2, PPHLN1, MSLN, FGF7, FGF9, FGF5, YTHDF2,
IGF1R, PTK2, H3-3B, FGF18, AHCYL1, WDR4, JAK2, TWIST1, FGF6, CD24, BRCA2, FGF22, STK11, FGF20, FGF17, FGF16, FGF19, FGF8, E2F1, H3-5, H3C12, AXIN1, MUC4, H3-4, PDGFRA,
ARID2, CCNA2, H3C13, SPP1, POU5F1, VEGFC, ALKBH5, CD163, CD276, CASP8, MUC16, CD68, CASP9, S100A4, LATS1, MAP2K1, ABCB11, CCN2, LGR5, MMP7, MSH2, FLT1, SMAD2, ZEB2, CYCS,
WTAP, CCDC6, YTHDF1, PECAM1, SLC2A1, KRT18, IDO1, KMT2C, JAG1, CD86, CSF1R, FGF2, NOTCH2, STAT1, CD80, GPT2, CDKN1A, RNF43, MSH6, MMUT, CCNE1, CRP, HSP90AA1, TNFRSF9, IL4,
PTPRC, GZMB, LDHA, SAV1, EIF2AK3, GPBAR1, GNAS, TLR4, HDAC9, SMAD3, HSP90AB1, BECN1, RHOA, RPS6KB1, KRT8, FTO, DNMT3B, NF2, PLK1, XIAP, PMS2, CD28, DNMT3A, CSF2, METTL14,
KLRK1, LATS2, CXCL1, ABCB1, HHLA2, PDPN, CCL5, TGFBR2, GLI1, WNT3A, IGF2BP3, INS, TET2, POSTN, BCL2L11, CD40, YTHDC1, THY1, SHH, ABCG2, IL17A, CXCR2, CDH17, ITGB1, GLUL,
CCNL2, TGFBR1, IGF2, FRS2, SHTN1, FOXO3, FLT3, NTRK3, ELAVL1, CDKN2B, VTCN1, IGF1, FASLG, KLF4, VIM, TET1, IL13, AR, CDKN1B, ABL1, RSPO1, LRP5, SOX4, CHEK1, GATA3,
AGO2, EPHA2, PDCD4, ELF3, LGALS9, DKK1, HDAC1, PTPN11, SIRT1, HRAS, AXL, FOXO1, CD19, VIRMA, YBX1, SALL4, CXCL5, CXCL10, IGF2BP1, YY1, NOTCH3, CCNA1, FLT4, YTHDF3, HDAC6,
HMGA2, NFE2L2, ALDH1A1, PSMD10, HK2, ALKBH1, RASSF1, DICER1, ARID1B, PGR, CD47, ITGAM, TNFRSF4, TNFSF10, ERBB4, CSF1, EPAS1, SOCS3, PPARG, KEAP1, MME, TNFRSF10B, STAT5B, IGF2BP2, TCHP,
BMI1, FOS, MAPK1, ANXA10, SMARCA4, FSCN1, SYP, CXCL9, COMMD3-BMI1, RBM15, CCN1, COL1A1, THBS1, JAK1, NF1, TMC6, AURKA, CD74, PRKACB, IL33, GOLM1, ENO1, ATRX, CDC42, SERPINA1,
GLS, PRF1, TGFA, SDHC, MGMT, HDGF, STAT5A, YTHDC2, S1PR2, HSPA4, GOPC, IL1A, RAD51, FOXA1, TUG1, WWTR1, FGF13, ICAM1, MAPK8, TIMP1, SLC29A1, SIGLEC15, FASN, SLC10A2, BRD4,
TPM3, ASPH, RAF1, THBS2, SPHK2, WT1, BTLA, GRB2, WNT5A, PTGDR, SLC10A1, GPX4, CYP7A1, ICOS, IFNA1, ZC3H13, HNRNPC, TNFRSF10A, TIMP3, LOX, CHGA, CCR2, FCGR3A, MRC1, NT5E,
HNRNPA2B1, GLS2, PDGFD, EIF4EBP1, DROSHA, CTAG1B, CREB1, SFRP1, AXIN2, TGFB2, CD40LG, CSNK2A2, CUL1, HSPA5, GPC1, EP300, DCLK1, CA9, NFKBIA, CD27, NEK2, POLE, AREG, FCGR3B, FZD7,
TACC1, KRT17, SOX17, CLK3, KDM1A, ANXA2, MS4A4A, SKP2, IL15, BSG, CHEK2, TEAD2, SLC34A2, IL6R, PKHD1, PRKACA, CFLAR, SKP1, ENTPD1, DNAJB1, LOXL2, EML4, CD247, TOP2A, MMP1,
ANXA8, MMP14, METTL16, VSIR, TACSTD2, HMGB1, SDC4, SMO, CYP2E1, CCR8, CNRIP1, AURKB, FOLH1, RECK, AKT3, ATG7, SST, BTRC, S100P, EIF4E, TSC2, NQO1, TNFRSF18, FOSL1, MYCN,
SLC7A11, ATG5, LAMC2, SLC1A5, ASGR1, NKX2-1, CCR7, MUC13, LGALS3, PRKCA, FOXA2, NOG, ITGA6, KMT2D, CYP3A4, CD63, PRR11, TEAD1, ETS1, ABCC1, ABCC3, RBPJ, L1CAM, ABCC2, E2F3,
CEACAM6, WNT1, CASP7, ULK1, TRDMT1, TEK, GATA6, NPM1, EHMT2, CXCL2, CSF3, ROCK1, ONECUT1, PTPN3, CD9, FH, DHX9, VSIG4, ANXA1, TYMS, SMAD7, CDC20, TACC2, STAT6, GZMA,
CAV1, GLI2, HNF1B, RIPK1, SCTR, CCL4, TTN, RUNX3, PLAU, NTRK2, USP7, HDAC3, HLA-A, S100A11, CD81, CD8B, TJP1, NUAK1, CCND2, SQSTM1, PPARA, ATP1B1, WEE1, IL11, NR0B2,
TEAD4, NRP1, ARG2, CLDN18, PTCH1, WNT2, LMNA, ANPEP, FBP1, CXCL13, NOTCH4, SCT, SFN, DNAH8, RPS6KA3, TNFRSF1A, SPHK1, D2HGDH, TIMP2, DGCR8, AKT2, ANGPT2, CXCL16, GSTP1, RAD51AP1,
PIWIL4, H2AX, IDO2, HEY1, TMIGD2, SLC7A5, SREBF1, LEF1, EGR1, CDC25A, PALB2, DLAT, KLK3, KLF5, HMOX1, HNF1A, SP1, ITGB4, HDGFL1, CTSB, SLC3A2, AFAP1, BNIP3, CXCL11, RBM15B,
S100A6, CD70, FADD, PDHA1, RRM2, MFAP5, MAF, RELA, TFRC, ITGAX, HLA-DRA, YWHAZ, IRF1, OPCML, CDA, CYP1A2, DAPK1, PRKACG, STMN1, PGK1, NSUN2, SETD2, SRY, PMAIP1, IL18,
APAF1, CCL20, PXN, ZUP1, OSM, TTR, CEACAM8, TLR2, SLCO1B3, SOCS1, GALNT14, LCK, LIN28B, SEPTIN9, DIABLO, NR1I2, POTEF, CD3E, RUNX1, CXCR3, TNFRSF14, MYB, RIPK3, PHGDH, MAGEA3,
PDGFB, MAP1LC3B, FGF1, PVR, GAST, CDKN3, KAT2B, ITGAE, HDAC2, TCF4, TFF1, LCN2, INSR, LRIG3, SOCS2, ENO2, CXCR1, MKI67, LRP1B, CFTR, ADAM10, OPTN, MYD88, SLC4A2, UHRF1,
TCF7, COL1A2, DDX53, ADAM17, SIRPA, ATP8B1, PPIG, KRT5, PAX8, CCND3, VEGFD, CDO1, SDC1, PIWIL1, ITGAV, HPGD, CCR5, PRKDC, CLDN7, B2M, PIK3R1, SLC38A1, WNT7B, BCR, BAIAP2L1,
ITGA3, AGR2, NES, RICTOR, ALKBH3, TXN, XPO5, MDK, TBL1X, ACSL4, NECTIN2, PBK, MMP3, CD3D, CCL22, FUT4, MDM4, IL7, CALR, BIRC2, PPARGC1A, CALM3, ROBO2, ACLY, DLL4,
CLDN1, KLB, SMARCB1, GNAQ, RABGAP1L, TET3, ETV6, H2AC18, SHMT2, HBEGF, SLC16A3, H2AC20, ABCA1, CCN4, FGFRL1, LAPTM4B, MTDH, VHL, EREG, CLDN4, STUB1, EGLN1, F3, TNFSF9, HOXA9,
CD244, HLA-DPA1, CCNE2, RBMX, CTSF, CD69, CD96, MACC1, CTCF, HCFC1, ANXA8L1, FAT1, DDR2, BMP4, KITLG, SHC1, TAFA5, CD79A, CEBPA, KIF5B, LGALS9C, EZR, TPM1, TNFSF4, WWC1,
IKBKB, LGALS9B, CDK7, ATP4A, ANGPT1, CALML3, VGLL4, MLKL, SIRT3, AKT1S1, CYP27A1, ZSCAN18, FDX1, ESR2, LGALS3BP, PGF, FOXC2, MAT2A, LIN28A, KAT2A, L2HGDH, RASA1, CXCL3, ATP12A, RB1,
CALML6, CALML5, CALML4, BCL2L2, BARD1, CD48, PTTG1, KDM6A, TRIM59, CYP8B1, USP13, SERPINE1, TFF2, JAK3, RARA, SRSF1, MOB1A, CXCR6, AKR1B10, LEP, LAYN, CCL3, SPATA20, MCAM, AHR,
VCAM1, PTBP1, LRP6, HDAC4, KDM4A, DVL1, PTPN14, CBLL1, ITGB6, LAIR1, HSPB1, PFKFB3, RPS6KA1, TBX21, CTSS, PDGFA, BUB1, TNFRSF12A, OSBPL7, LAMP1, PMEL, PDHB, H2BC21, DDR1, EIF2S1,
FABP5, CHST4, CASP1, PRMT5, DPP4, CISH, MAFG, SETDB1, IL5, STK3, CD160, RPTOR, KDELR2, TNFRSF25, MTAP, SMARCA5, DLK1, TRIM44, FYN, HNRNPK, GGT1, CUL3, MAPK7, CCNB2, NAPSA,
NGF, BUB1B, SUZ12, ULBP1, SERPINB5, IHH, FOXK1, ADORA2A, ITGA5, MUC17, TSG101, ITPR3, APOB, SLC2A3, COPS5, EIF2AK2, FAS, CHUK, RPS6KB2, MAP3K5, HSPB3, MMP11, TRAF6, NCOA4, CEBPB,
IL3, FOXC1, CTSL, EIF4E3, MICB, NDC80, BCL6, KLF2, GOT2, ANXA4, KMT2A, ANGPTL4, SLCO6A1, ROBO1, CEP85L, HES1, MMP13, GADD45A, IFNB1, CCL17, GZMK, FANCD2, RRM1, APC, VCL,
CD33, S100A8, GOLPH3, MST1R, FXYD5, CDK12, NUF2, UBE2M, COL3A1, SCARB1, DCK, GP2, CD38, HSDL2, TFF3, WNT3, CKS2, IRS1, TNFSF12, ATF4, ATF3, HAS2, ECT2, RUNX2, FLNA,
TWIST2, AICDA, TLR9, ARAF, NLRP3, E2F2, CDC25C, PEG3, LOC102723996, LYVE1, SRSF3, PLG, GSTO1, MUC5B, CDH5, IFNA2, ID1, GINS4, CD226, RHOC, CX3CL1, PCSK9, ICOSLG, HOXD9, TLR3,
PROX1, RBX1, FXYD6, ALDH1A3, GSDME, NUMBL, SPRR2B, PFKM, PIGR, NRG1, SHKBP1, BTK, IRF5, GINS2, CCL14, HSPB2, PRKCI, CCL21, TGFBI, GPX2, DNTT, SND1, SOX10, PCCA, CGAS,
PTHLH, SIAH2, CCL18, SATB2, NUPR1, ELN, DPYD, LASP1, METTL5, EIF4A3, NCOA3, PTGER4, RIOX2, PDK1, ITGA2, CCL19, ERCC1, RARG, KIAA1217, ELANE, BANF1, CUL4A, POLD1, OCLN, ERVW-1,
IL22, CLIC4, PBX3, PTK7, CKAP4, PRDX1, MAD2L1, WDHD1, HLA-C, ARNT, NCR3, PLAUR, CCNG1, NUMB, MAP2K4, METTL2B, GGTLC3, CREBBP, SLC28A1, ATG12, CDK9, AMOT, EIF4E1B, CFL1, EPHB2,
FOXQ1, SMARCA2, ZHX1, RASGEF1A, XPR1, TMPRSS2, SPRR2A, HMGCR, LIAS, PDGFC, PPARD, GLI3, SMAD5, KCTD1, DDIT4, VCAN, SLC16A4, ORM1, MUC12, TLR7, TPI1, SHC2, CD1C, FCGR1A, ANO1,
SRRT, PRKAR1A, SOS1, MUC7, HLA-B, TP63, XPO1, GPX3, KDM5A, JAG2, TTK, HNRNPA1, CDC25B, XCR1, SPARC, SIRT7, LILRB4, XBP1, BRD7, CDH3, CCR1, LOC112694756, MORC2, WDR5, NOS2,
ALOX5, ITGB3, FTH1, AGRN, IL2RA, ERV3-1, FGF21, AGT, TBX3, GPX7, ERVFRD-1, LIFR, G3BP1, SOCS5, OGA, BTG2, BCL9, GLUD1, NEDD8, SIRT2, SFRP2, GALNT5, UBE2C, GINS3, LIPT1,
KLRC1, CENPA, CD36, CTNND1, CXCL14, GCG, VWF, MAPK14, EPHA3, GRN, SLC22A1, TRIM24, STK4, NCBP2, ALDOA, ATP7A, ENPP2, PNPLA3, SELL, H4C6, ASXL1, MMP10, FXYD2, ERRFI1, XRCC1,
MAPK9, CCDC25, APOA1, UBE2S, IFNA17, NDRG1, PLK2, NR5A2, DLL1, ETV4, TNFSF14, FOXO4, SDHB, NR1I3, BCAT1, WIF1, STK24, KIF18A, GALNT3, GPX8, CAMTA1, HSPG2, SMYD3, MCM7, FAP,
E2F8, SLC51A, IL13RA2, ALCAM, MITF, MAP1LC3A, PLEKHA6, RPS6, TGFB3, SLC45A3, PFKP, MAN1A1, IGFBP3, TRAT1, MPRIP, FBXL14, KLRD1, CDC6, BGN, SLCO1A2, GAB1, AHSG, REL, MUTYH, DAPK3,
RAD50, CEP55, ERN1, CDH6, GDF15, PLEK2, COL18A1, CMTM6, CCR6, EIF3C, SCARB2, IL7R, HSPA8, STAT4, SETD1A, LOXL1, CDC45, BBC3, CYP1A1, NCOR1, HSPA9, MARCKS, DDIT3, UHRF2, KLRB1,
FUT3, TNFSF18, ILK, CCN3, BEX2, LIMA1, SYK, GPX5, VNN1, TPX2, CX3CR1, PLEK, FOLR1, NOP2, GPNMB, CD1D, TRMT61A, GPX6, S100A9, MAP3K8, MPO, CCT3, ACTA2, KDM5C, KIF4A,
ACKR2, VEGFB, AFF3, EWSR1, S100A2, MSN, SUV39H1, CFL2, MAT1A, SLC31A1, SLCO1B1, CSPG4, ATF2, ECM1, EFNB2, ITK, ZNRF3, TNFRSF8, UBE2T, CD2, ATR, MYH14, GINS1, NAE1, MRPS7,
ZNF703, IL34, FOLR2, FGG, ATG14, CIP2A, UBA3, MAML1, FAT4, RBM10, CADM1, FOXJ2, CD22, ADAR, KIF2C, NAMPT, PSCA, SOD2, TP53BP1, TYRO3, CTRL, KDM4B, PMS1, IDH3A, FAH,
HLA-DQB1, LIF, TF, ATF6, JUND, TMC5, TCF7L2, HPGDS, CTBP1, RHEB, CYLD, TRMT6, WNT7A, GNA12, MT1G, PSAT1, TNFSF15, TWSG1, MTHFD2, FOXP1, PLOD1, TFDP1, CCRL2, ALPP, AQP1,
MAP3K1, CCL7, SPI1, NCR1, RXRA, BIRC3, APEX1, EOMES, CD151, DUSP1, IFT88, CEACAM1, RACK1, BEX1, CMTM4, NKG7, HOXA10, KIF20A, IFNA13, SH3GL2, PTPRK, ID3, CDH13, ASS1, CHD1L,
HIPK3, ACSS2, DKK2, LAMC1, TSPAN1, USP9X, IFNA21, CXCR5, GLB1, NOL4, LRAT, TYMP, MSR1, ENG, FURIN, PDK4, TP53INP1, CDKN1C, TLK1, FXYD6-FXYD2, MSH3, FOXF1, DVL2, B4GALT3, GEMIN5,
RAC1, FUT2, LYN, ASNS, NUDT4, BAK1, MMP12, LGALS8, CLTC, PTP4A1, DUSP6, FANCA, CUL2, SERPINB3, FAT3, FXYD3, PAEP, IFNA8, IFNA5, DLL3, SPOP, MAPK13, SIRT6, H4C7, COL5A2,
TK2, HSP90B1, UBE2F, BCL9L, IFNA14, PIR, APOE, TLN1, EIF4G2, FHIT, RALA, GPR55, DOT1L, MAP3K7, ABCC4, COL6A3, USP14, IFNA7, KDM4C, LY6E, RPS6KA2, CXCL6, QKI, COL4A1, HNRNPD,
KAT5, CCL1, IFNA4, ANLN, ACACA, EEF1A2, MAGEA1, FUCA1, FGF23, DLGAP5, RABIF, RBAK-RBAKDN, BMP7, OFD1, MAL2, IFNA16, WNT10A, GNMT, IFNA6, SEMA3B, IFNA10, SHPRH, TBCE, KRT14, B4GALT2,
NNMT, STC1, PGAM1, CP, TRMT112, GNG7, VASH1, ROCK2, FZD1, HOXB7, EIF4A1, TFEB, ORM2, CTTN, PLCG1, PI15, DAPK2, FOXA3, VTN, LUM, FGL1, HDAC11, FGF11, IL6ST, CYP2C9,
ALDOB, MT1E, ZCCHC4, RELB, CDT1, IGFBP2, RSPO3, TNKS, USP8, TYK2, OGG1, ADIPOQ, ITCH, FGB, WNT2B, IL3RA, SREBF2, CYP39A1, USP5, EPHA1, CKS1B, LHPP, SULF1, BNIP3L, SPINK1,
KIR2DL1, ITGB5, KPNA2, ILF3, HDAC8, ACVR2A, MNX1, HLA-DRB1, AKR1C1, SPRY4, DYRK1A, ITPR2, HCLS1, RAD51D, BRD3, MYH11, RAG2, MAOA, BAG4, GALNT10, APOBEC3B, ADAM9, HSPA1B, LMNB1, G6PD,
CDK8, MUC15, A2M, KIR3DL3, ALPG, MAPK12, NAT10, RCC1, KDM5B, ATG16L1, CLU, RBAK, ASPM, S100A10, MIF, TPCN1, MS4A1, AMOTL2, CYP7B1, GAS6, MADCAM1, ETV1, DAXX, PARP2, RDX,
ATP7B, HCK, DEPTOR, FRK, PDPK1, NSD2, SLIT3, OLFM4, PRSS1, BMP2, JOSD2, PTS, BCL2A1, ALPI, TK1, COL12A1, AMBRA1, ANXA11, ASAP1, TGFBR3, CCN5, MAML3, TRIM28, TOX, KLF6,
IKBKG, SHMT1, KIF11, FBLN1, HPRT1, ADAM12, FGA, HNRNPL, PSMD5, ALDH18A1, HP, TFPI2, DEPDC1, SMARCC1, GNA11, USP22, HMMR, ZNF629, ZAP70, DUSP12, ZNF501, CYP2D6, TBK1, CEP70, MMP28,
TFE3, NOX4, SLIT2, DPY30, FABP6, SRSF2, ZNF436, SPDL1, ABCG8, METAP2, HJURP, SCD, TNFAIP3, TXNRD1, SIRT5, PI3, CCAR2, CSNK1A1, VDAC1, DKK3, STAT2, XRCC6, WNT5B, NFE2, MPC1,
SMARCC2, PEBP1, NEDD4, ACSS1, EIF3D, MTA1, OGT, CENPF, PLK4, MAGEA4, ADGRE5, ZNF763, ZNF44, PKMYT1, H2AZ1, GSDMD, MFGE8, NCR2, CD200, GCLC, SDHA, SSX2, PLVAP, CLIC1, CPB1,
EIF5B, GNLY, FOXL1, SFPQ, ITGA4, TYR, SIAH1, RNF2, NACC1, GFAP, CSMD3, AIFM3, PC, RARB, TCF3, SMURF2, OSBPL8, ADHFE1, MTHFD1, NCAPG, ITPR1, CYP2C8, ZNF569, IRF3, ZNF331,
GREM1, EGLN3, EPO, FUT1, CAPNS1, UGT1A6, HEATR6, PLPP4, CCL8, C3, NECTIN4, NUDT3, BMF, NUDT16, MAPK11, UCHL1, SLC35E4, ELAVL3, TBP, NSUN6, ANKRD1, MAP2K2, TNFSF13B, MEN1, SULF2,
PPP3R1, BRD2, TAGLN, FZD5, MT1M, GSTM1, HDC, MOB1B, MS4A2, PAK4, CYP19A1, NR4A1, SLC44A4, AIFM2, P4HA1, SUMO1, PABPC1, PRDM5, PRKG1, PTPN1, TRAF4, IDH3B, EIF4G1, NUAK2, RIDA,
H3-3A, KCNN4, HES5, ARF6, CCL25, PTK6, ESRRB, NUTM1, EIF4E2, KIF23, ESRRA, BRAP, ACSL1, MAML2, AMOTL1, SUFU, GPRC5A, UGT1A1, PPBP, EIF2A, IRF2, DDX3X, CDCA8, CTSD, LARP1,
LAMTOR5, SELP, RIPOR1, H6PD, MCM3, RAB11A, NCOR2, IRF4, HLA-E, PIK3R3, KDM6B, IQGAP1, TESC, SCRIB, ITGA1, MARK2, FZD10, RHOB, KANSL3, ADGRE2, PTPN12, TNKS2, APLNR, FCGBP, RAB22A,
MBD2, ITGB2, CHI3L1, NSD1, PRDM2, APLN, MUC3A, GATA4, HNRNPDL, S100A1, EIF4G3, BCAR1, PRC1, A1BG, SLC16A1, CDKL3, DCN, TFAP2A, PIMREG, OTUB1, MYBL2, COMMD2, AANAT, ALPL, MAPK6,
CYP2B6, YWHAE, TNFSF11, IFIT2, HAMP, TDO2, INHBA, SOAT1, NAPRT, ASPG, NCBP1, MC3R, GFER, RAB5A, ACE, FUS, COL5A1, APOA2, DHFR, TRIM29, PFKFB4, MPPE1, TAC1, KIR3DL1, EGLN2,
RYR2, SSTR2, SACK1D, MERTK, CTNNA1, EDN1, CRY2, FUCA2, UGT1A10, FANCI, PPIA, IKZF1, USF1, CLDN3, NCBP3, SPTA1, LIMK1, RB1CC1, FUT8, LRG1, COMMD6, EEF1A1, FAT2, CD200R1, CBX3,
C5AR2, AOC3, G6PC3, GADD45B, FUBP1, ACTA1, ASB2, NFATC2, IL32, TDG, MAP1A, IGFBP1, DNAJB7, EFEMP1, CASP4, CDX1, EEF2K, PODXL, FBXO22, COMMD8, PIK3C2G, TRRAP, MSI2, EEF2, CDK20,
MELK, CBL, LGSN, LPAR1, MYCL, P4HA2, SERPINE2, DNMT3L, RTL10, WNT10B, MAT2B, NGFR, COL4A2, LTA, CSK, NSD3, HOXD10, CENPM, TAGLN2, SMIM20, PRDX2, CPT1A, YES1, PCLO, SMPD3,
ZNF382, IRAK1, CBS, USP10, TLN2, FABP4, COL10A1, UGT1A4, TM6SF2, LYPD1, RAD51C, COL11A1, TIGAR, TRIM33, GATA1, BUD23, IGF2R, EXT1, CAMK2G, ATG13, TLR8, VASP, LRRC15, TPH1, CRK,
TJP2, SELE, DDX5, IL24, IRS2, KNG1, NUCLEOLIN, PTPRT, ULBP2, CDCA3, HRH3, IL9, NECTIN1, BRD9, HMBOX1, FCGR2B, SIGLEC10, ACKR4, DYRK3, ADAMTS1, ZNF609, TRMT10C, CXCL17, MAP3K2, LGR4,
MFAP2, FRZB, METTL4, USP1, MAGED4B, TRADD, GUSB, SLC38A2, SGK1, THBS3, B3GAT1, FXR1, CD3G, FNDC3B, BDNF, CLEC11A, SPARCL1, SLC40A1, EIF3H, XCL2, UGT1A7, CLDN6, PTP4A3, TACR1, SYNGAP1,
NDRG2, CDK5, LAMB3, HNMT, SYNE1, GCLM, IL1R1, NR3C1, WNT11, JARID2, NFATC1, CYP2A6, TMSB10, LAMA4, LAIR2, PRKCSH, CUL4B, PRRX1, ALOX15, IRF8, TNFRSF17, CDK3, PGD, NSUN5, IL4R,
BCHE, PHLPP2, PTK2B, HSPD1, PDE8A, AMER1, CTCFL, TRIB3, PHB2, SEMA4D, CLEC4G, GSK3A, CYP1B1, MNT, ACTL6A, MDC1, PKD1, CANX, CCR10, MUC20, EFNA1, WNT6, FGF14, RCOR3, PIWIL2,
PHLPP1, ALDH3B2, ALDH2, CD83, TIAM1, IL16, ACTN4, FANCC, HK1, HNRNPH1, LILRB2, TP73, RBPMS, IL2RG, MCM5, NKX3-1, BIK, RECQL4, PPM1D, SPRY2, SEC63, FOSB, PIK3R4, USP28, ACE2,
HPSE, CADPS2, KDM2A, GSR, RAD52, INTS8, CASP2, CELF2, GSN, LTF, DCP2, TTYH3, IFNGR1, DES, ATG4B, FGR, PRKCD, PRKN, LAMB1, ALKBH2, CCL15, TXNDC9, GABARAPL1, CAMLG, ITIH4,
CAMK4, LDLR, RORA, WRN, G6PC2, SDCBP, ASF1B, DUSP5, NFYA, MCM4, UGT1A8, TNS4, SIRT4, TRMT61B, UHMK1, HRK, EIF2AK4, HMGCS1, ULK3, EBF1, MARVELD2, KMT2B, CUL5, SLC2A4, HOXA5,
SFRP4, BRDT, ABCC5, CARM1, SOS2, EPHB4, E2F7, CCN6, ESRP1, ZHX2, ARHGEF2, IL10RB, MYO18A, ZMYM1, TG, IGFBP7, REEP5, CD7, RAET1E, ID2, CLEC1B, ITGB8, TCF21, ZNF217, MAGEA12,
CRY1, GZMH, ECPAS, HHIP, SP100, SGK3, PTGES, RPSA, HKDC1, DEFB1, NFIB, INTS14, PRSS58, TYRP1, SLC2A2, TNFRSF21, LOXL4, IDH3G, U2AF2, KAT6A, FHL2, DDX56, GSDMA, FBXO45, MLH3,
ID4, WWOX, USP15, ERCC2, SMURF1, VPS4A, KLF12, ACSL5, PDK3, MUC19, MRPS18A, PIK3R2, SETD7, CENPW, PDIA3, CTHRC1, ZYX, TOP1, ILF2, ATAD2, FEN1, NCR3LG1, PSMD14, URI1, KRT9,
RARS1, RAB27A, TFAP2C, MSI1, ABCG5, TSPAN8, MAGEH1, MTSS1, UCHL5, RASSF5, FMR1, CACYBP, ZNF354A, AGER, MST1, ITGA10, RAD21, MAP2K3, CLIP1, HOOK3, FUT6, NEIL3, SPRED2, PRKD1, AIM2,
SATB1, CPS1, ATG101, HMCN1, COMMD5, NOX1, RND3, CYP2C19, EPHX2, ADA, NOB1, FZD8, SDC2, TIE1, TRPV1, KHDRBS1, CD5, TNFRSF1B, PRKCZ, RNMT

Gene set: Cholangiocarcinoma
